Organism: Homo sapiens
Source: Harmonizome dataset HMDB Metabolites of Enzymes
Set type: metabolite
Association: protein-metabolite associations by manual literature curation
Measurement: association by literature curation

Genes (34):
P4HB, CES1, LIPA, SLC27A1, CEL, DGAT2, MTTP, APOB, LIPG, PNPLA3, APOC3, PNLIPRP2, MGLL, MOGAT2, LIPE, APOA4, APOE, PLB1, PNPLA4, CPT2, CD36, LIPF, CPT1A, PNLIP, PNLIPRP1,
APOA5, LPL, CETP, DGAT1, LIPC, CPT1B, MOGAT3, MOGAT1, APOA1

Gene set: TG(15:0/20:2n6/22:0)
Link: http://www.hmdb.ca/metabolites/HMDB43457
